Relations of Homo sapiens FHL5 in curated interaction databases, through Pathway Commons

FHL5 interacts with ABI2 (IntAct/BioGRID) [PMID 32296183]; ADAM12 (IntAct/BioGRID) [PMID 32296183]; ADAMTSL5 (IntAct/BioGRID) [PMID 32296183]; AGXT (IntAct/BioGRID) [PMID 32296183]; ANKRD55 (IntAct/BioGRID) [PMID 32296183]; ANKS1A (BioGRID) [PMID 32296183]; ATOSB (IntAct/BioGRID) [PMID 21516116, 31515488, 32296183]; BANP (IntAct/BioGRID) [PMID 26871637, 32296183]; BBC3 (IntAct/BioGRID) [PMID 32296183]; BCL6B (IntAct/BioGRID) [PMID 32296183]; CATSPER1 (IntAct/BioGRID) [PMID 32296183]; CDC20B (IntAct/BioGRID) [PMID 32296183]; CEP76 (IntAct/BioGRID) [PMID 26186194, 28514442, 33961781]; CFP (IntAct/BioGRID) [PMID 32296183]; CNNM3 (IntAct/BioGRID) [PMID 32296183]; COIL (IntAct/BioGRID/HPRD) [PMID 16713569]; COL26A1 (IntAct) [PMID 32814053]; CREB1 (BioGRID/HPRD) [PMID 11046156]; CREM (BioGRID/HPRD) [PMID 10086359, 11046156]; CRYBA2 (IntAct/BioGRID) [PMID 32296183]; CRYBA4 (IntAct/BioGRID) [PMID 25910212]; CTSZ (IntAct/BioGRID) [PMID 32296183]; CTU1 (IntAct/BioGRID) [PMID 26186194, 28514442, 33961781]; DCDC2B (IntAct/BioGRID) [PMID 32296183]; DLGAP4 (IntAct/BioGRID) [PMID 32296183].
FHL5 interacts with DMRT3 (IntAct/BioGRID) [PMID 32296183]; DMWD (IntAct) [PMID 32814053]; DNAL4 (IntAct/BioGRID/HPRD) [PMID 16189514, 21516116, 31515488, 32296183]; DTX2 (IntAct/BioGRID) [PMID 32296183]; FARS2 (IntAct/BioGRID) [PMID 32296183]; FEZF1 (IntAct/BioGRID) [PMID 32296183]; FHL2 (HPRD) [PMID 11046156]; GARIN6 (IntAct/BioGRID) [PMID 32296183]; GPS2 (IntAct/BioGRID) [PMID 32296183]; GSTP1 (IntAct/BioGRID) [PMID 32296183]; HAPLN2 (IntAct/BioGRID) [PMID 32296183]; HCK (IntAct/BioGRID) [PMID 32296183]; HDX (IntAct/BioGRID) [PMID 32296183]; HEY2 (IntAct/BioGRID) [PMID 32296183]; HOXA1 (IntAct/BioGRID) [PMID 32296183]; HOXB9 (IntAct/BioGRID) [PMID 32296183]; IL16 (IntAct/BioGRID) [PMID 32296183]; IP6K3 (IntAct/BioGRID) [PMID 32296183]; KIR2DL4 (IntAct/BioGRID) [PMID 32296183]; KLF11 (IntAct) [PMID 32814053]; LMO2 (IntAct/BioGRID) [PMID 32296183]; LRRC41 (IntAct/BioGRID) [PMID 32296183]; MAGOHB (IntAct/BioGRID) [PMID 32296183]; MISP (IntAct/BioGRID) [PMID 32296183]; MYOZ3 (IntAct/BioGRID) [PMID 32296183].
FHL5 interacts with NEK6 (IntAct/BioGRID) [PMID 32296183]; NPDC1 (IntAct/BioGRID) [PMID 32296183]; NUFIP2 (IntAct/BioGRID) [PMID 32296183]; OTX1 (IntAct/BioGRID) [PMID 32296183]; PCNA (IntAct) [PMID 26030842]; PDLIM7 (IntAct/BioGRID) [PMID 26186194, 28514442, 33961781]; PIN1 (IntAct/BioGRID) [PMID 32296183]; PLEKHA2 (IntAct/BioGRID) [PMID 32296183]; PLEKHN1 (IntAct/BioGRID) [PMID 32296183]; PPP1R18 (IntAct/BioGRID) [PMID 32296183]; QRICH1 (IntAct/BioGRID) [PMID 32296183]; RAB26 (IntAct/BioGRID) [PMID 32296183]; RAB3IL1 (IntAct/BioGRID) [PMID 32296183]; RPS21 (IntAct/BioGRID) [PMID 32296183]; SAXO1 (IntAct/BioGRID) [PMID 32296183]; SAXO4 (IntAct/BioGRID) [PMID 32296183]; SCNM1 (IntAct/BioGRID) [PMID 26186194, 28514442, 32296183, 33961781]; SDCBP (IntAct/BioGRID) [PMID 32296183]; SEC31A (IntAct/BioGRID) [PMID 32296183]; SHFL (IntAct/BioGRID) [PMID 32296183]; SLIT1 (IntAct/BioGRID) [PMID 32296183]; SMAD1 (BIND/HPRD) [PMID 15761153]; SPRED1 (IntAct) [PMID 32814053]; SPRY1 (IntAct/BioGRID) [PMID 32296183]; SRF (BIND/HPRD) [PMID 15610731].
FHL5 interacts with SYCP2 (HPRD) [PMID 12493914]; TAX1BP1 (IntAct/BioGRID) [PMID 26186194, 28514442, 33961781]; TUSC2 (IntAct/BioGRID) [PMID 32296183]; TXN2 (IntAct/BioGRID) [PMID 32296183]; YPEL3 (BioGRID) [PMID 32296183]; ZBTB16 (IntAct/BioGRID) [PMID 32296183]; ZBTB33 (BioGRID) [PMID 26186194]; ZMYM1 (IntAct/BioGRID) [PMID 26186194, 28514442, 33961781]; ZMYM6 (IntAct/BioGRID) [PMID 26186194, 28514442, 33961781]; ZNF124 (IntAct/BioGRID) [PMID 32296183]; ZNF131 (IntAct/BioGRID) [PMID 26186194, 28514442, 32296183, 33961781]; ZNF23 (IntAct/BioGRID) [PMID 32296183]; ZNF24 (BioGRID) [PMID 26186194]; ZNF250 (IntAct/BioGRID) [PMID 32296183]; ZNF251 (IntAct/BioGRID) [PMID 32296183]; ZNF408 (IntAct/BioGRID) [PMID 32296183]; ZNF417 (IntAct/BioGRID) [PMID 32296183]; ZNF440 (IntAct/BioGRID) [PMID 32296183]; ZNF446 (IntAct/BioGRID) [PMID 20211142]; ZNF564 (IntAct/BioGRID) [PMID 32296183]; ZNF581 (IntAct/BioGRID) [PMID 32296183]; ZNF587 (IntAct/BioGRID) [PMID 32296183]; ZNF613 (IntAct/BioGRID) [PMID 32296183]; ZNF688 (BioGRID) [PMID 26871637]; ZNF764 (IntAct/BioGRID) [PMID 32296183].
FHL5 interacts with ZNF766 (IntAct/BioGRID) [PMID 32296183]; ZNF785 (BioGRID) [PMID 26871637]; ZNF792 (IntAct/BioGRID) [PMID 32296183]; ZNHIT1 (IntAct/BioGRID) [PMID 32296183].
FHL5 is in a complex with CREB1 (CORUM) [PMID 11046156]; FHL2 (CORUM) [PMID 11046156]; STX11 (CORUM) [PMID 11046156].